Organism: Mus musculus
Source: miEAA, miRTarBase mature

microRNAs (1):
- mmu-miR-758-3p

microRNA set: Bnip3l
